Organism: Homo sapiens
Source: miEAA, isomiRdb Tissue specific mature

microRNAs (323):
hsa-miR-10392-3p, hsa-miR-10392-5p, hsa-miR-10393-3p, hsa-miR-10395-3p, hsa-miR-10397-5p, hsa-miR-10398-3p, hsa-miR-10399-3p, hsa-miR-10401-5p, hsa-miR-106b-3p, hsa-miR-11181-3p, hsa-miR-1185-2-3p, hsa-miR-1199-5p, hsa-miR-1204, hsa-miR-12124, hsa-miR-12126, hsa-miR-12129, hsa-miR-1227-3p, hsa-miR-1245b-3p, hsa-miR-1252-3p, hsa-miR-1255a, hsa-miR-1261, hsa-miR-1263, hsa-miR-1265, hsa-miR-1286, hsa-miR-1288-5p,
hsa-miR-1295b-5p, hsa-miR-1297, hsa-miR-133a-5p, hsa-miR-138-2-3p, hsa-miR-142-5p, hsa-miR-1469, hsa-miR-153-5p, hsa-miR-181c-5p, hsa-miR-1827, hsa-miR-18b-3p, hsa-miR-1908-3p, hsa-miR-1911-5p, hsa-miR-203a-3p, hsa-miR-203a-5p, hsa-miR-205-5p, hsa-miR-210-3p, hsa-miR-2117, hsa-miR-223-3p, hsa-miR-223-5p, hsa-miR-2277-5p, hsa-miR-2278, hsa-miR-26b-3p, hsa-miR-302d-5p, hsa-miR-3059-3p, hsa-miR-3064-5p,
hsa-miR-3074-3p, hsa-miR-3085-5p, hsa-miR-3121-3p, hsa-miR-3121-5p, hsa-miR-3122, hsa-miR-3130-5p, hsa-miR-3150a-5p, hsa-miR-3150b-3p, hsa-miR-3151-5p, hsa-miR-3156-3p, hsa-miR-3156-5p, hsa-miR-3159, hsa-miR-3160-3p, hsa-miR-3170, hsa-miR-3173-3p, hsa-miR-3180-5p, hsa-miR-3181, hsa-miR-3183, hsa-miR-3189-3p, hsa-miR-3194-5p, hsa-miR-3202, hsa-miR-329-5p, hsa-miR-3614-5p, hsa-miR-3617-5p, hsa-miR-3622b-3p,
hsa-miR-3674, hsa-miR-3692-5p, hsa-miR-372-5p, hsa-miR-378j, hsa-miR-3911, hsa-miR-3914, hsa-miR-3921, hsa-miR-3924, hsa-miR-3927-3p, hsa-miR-3944-3p, hsa-miR-3972, hsa-miR-3974, hsa-miR-4256, hsa-miR-4258, hsa-miR-4262, hsa-miR-4264, hsa-miR-4268, hsa-miR-4272, hsa-miR-4287, hsa-miR-4290, hsa-miR-4292, hsa-miR-4307, hsa-miR-4313, hsa-miR-4314, hsa-miR-4315,
hsa-miR-4316, hsa-miR-4323, hsa-miR-4326, hsa-miR-4328, hsa-miR-4420, hsa-miR-4432, hsa-miR-4433a-3p, hsa-miR-4440, hsa-miR-4446-5p, hsa-miR-4450, hsa-miR-4475, hsa-miR-4479, hsa-miR-4485-3p, hsa-miR-449c-3p, hsa-miR-4502, hsa-miR-4512, hsa-miR-4514, hsa-miR-451b, hsa-miR-4520-2-3p, hsa-miR-4520-3p, hsa-miR-4523, hsa-miR-4527, hsa-miR-4528, hsa-miR-4529-3p, hsa-miR-4531,
hsa-miR-4635, hsa-miR-4637, hsa-miR-4638-3p, hsa-miR-4645-3p, hsa-miR-4646-5p, hsa-miR-4649-3p, hsa-miR-4653-3p, hsa-miR-4653-5p, hsa-miR-4661-3p, hsa-miR-4665-3p, hsa-miR-4666b, hsa-miR-4670-3p, hsa-miR-4675, hsa-miR-4677-5p, hsa-miR-4681, hsa-miR-4684-3p, hsa-miR-4686, hsa-miR-4698, hsa-miR-4700-3p, hsa-miR-4705, hsa-miR-4708-3p, hsa-miR-4708-5p, hsa-miR-4711-3p, hsa-miR-4711-5p, hsa-miR-4712-3p,
hsa-miR-4717-3p, hsa-miR-4724-5p, hsa-miR-4735-5p, hsa-miR-4740-5p, hsa-miR-4741, hsa-miR-4746-3p, hsa-miR-4748, hsa-miR-4750-3p, hsa-miR-4751, hsa-miR-4752, hsa-miR-4754, hsa-miR-4755-3p, hsa-miR-4756-3p, hsa-miR-4757-3p, hsa-miR-4758-3p, hsa-miR-4763-5p, hsa-miR-4767, hsa-miR-4768-5p, hsa-miR-4772-3p, hsa-miR-4776-3p, hsa-miR-4782-5p, hsa-miR-4783-3p, hsa-miR-4783-5p, hsa-miR-4787-5p, hsa-miR-4793-3p,
hsa-miR-4797-5p, hsa-miR-4800-3p, hsa-miR-4802-5p, hsa-miR-4803, hsa-miR-4804-3p, hsa-miR-498-3p, hsa-miR-499a-3p, hsa-miR-5000-3p, hsa-miR-5002-3p, hsa-miR-5003-3p, hsa-miR-5007-5p, hsa-miR-503-3p, hsa-miR-5087, hsa-miR-5093, hsa-miR-5189-3p, hsa-miR-5195-5p, hsa-miR-5196-3p, hsa-miR-520e-5p, hsa-miR-526b-3p, hsa-miR-539-3p, hsa-miR-539-5p, hsa-miR-541-5p, hsa-miR-548ah-5p, hsa-miR-548am-3p, hsa-miR-548at-5p,
hsa-miR-548av-3p, hsa-miR-548ax, hsa-miR-548az-3p, hsa-miR-548d-3p, hsa-miR-548f-3p, hsa-miR-548p, hsa-miR-548y, hsa-miR-550b-2-5p, hsa-miR-550b-3p, hsa-miR-554, hsa-miR-5571-3p, hsa-miR-5579-3p, hsa-miR-5587-5p, hsa-miR-5588-5p, hsa-miR-5680, hsa-miR-5681a, hsa-miR-5693, hsa-miR-5699-5p, hsa-miR-5705, hsa-miR-5707, hsa-miR-5708, hsa-miR-580-5p, hsa-miR-584-3p, hsa-miR-585-3p, hsa-miR-593-3p,
hsa-miR-6068, hsa-miR-6070, hsa-miR-6072, hsa-miR-6074, hsa-miR-6082, hsa-miR-6084, hsa-miR-611, hsa-miR-622, hsa-miR-636, hsa-miR-637, hsa-miR-642b-3p, hsa-miR-642b-5p, hsa-miR-6508-3p, hsa-miR-6512-3p, hsa-miR-661, hsa-miR-663b, hsa-miR-6715a-3p, hsa-miR-6716-3p, hsa-miR-6717-5p, hsa-miR-6724-5p, hsa-miR-6730-5p, hsa-miR-6731-5p, hsa-miR-6740-3p, hsa-miR-6742-3p, hsa-miR-6743-3p,
hsa-miR-6744-3p, hsa-miR-6745, hsa-miR-6747-5p, hsa-miR-6749-3p, hsa-miR-6756-3p, hsa-miR-6759-3p, hsa-miR-676-5p, hsa-miR-6782-5p, hsa-miR-6783-3p, hsa-miR-6786-3p, hsa-miR-6790-5p, hsa-miR-6797-3p, hsa-miR-6814-5p, hsa-miR-6818-5p, hsa-miR-6822-3p, hsa-miR-6823-3p, hsa-miR-6823-5p, hsa-miR-6830-5p, hsa-miR-6831-5p, hsa-miR-6847-3p, hsa-miR-6850-3p, hsa-miR-6853-3p, hsa-miR-6853-5p, hsa-miR-6856-5p, hsa-miR-6859-3p,
hsa-miR-6860, hsa-miR-6861-5p, hsa-miR-6863, hsa-miR-6868-5p, hsa-miR-6869-3p, hsa-miR-6879-3p, hsa-miR-6881-5p, hsa-miR-6886-3p, hsa-miR-6893-5p, hsa-miR-6894-3p, hsa-miR-6895-3p, hsa-miR-7110-3p, hsa-miR-7112-5p, hsa-miR-7151-3p, hsa-miR-7155-3p, hsa-miR-7160-5p, hsa-miR-7161-5p, hsa-miR-758-5p, hsa-miR-761, hsa-miR-766-5p, hsa-miR-767-3p, hsa-miR-7848-3p, hsa-miR-7849-3p, hsa-miR-7852-3p, hsa-miR-7855-5p,
hsa-miR-7856-5p, hsa-miR-7978, hsa-miR-8057, hsa-miR-8062, hsa-miR-8065, hsa-miR-8066, hsa-miR-8070, hsa-miR-8073, hsa-miR-8077, hsa-miR-8087, hsa-miR-8089, hsa-miR-888-3p, hsa-miR-890, hsa-miR-891a-3p, hsa-miR-937-5p, hsa-miR-939-3p, hsa-miR-941, hsa-miR-944, hsa-miR-9500, hsa-miR-9718, hsa-miR-9851-3p, hsa-miR-9851-5p, hsa-miR-9899

microRNA set: saliva specific
